NHERF1 (Homo sapiens): relations recorded in MSigDB transcription factor motif sets

NHERF1 has its expression controlled by ESRRA; ETS1; ETS2; ETV7; FOXA1; FOXO4; GABPA; GABPB2; HNF4A; MAF; MAZ; NF1; SP1; SPI1; TCF3; TEAD1.